Organism: Mus musculus
Source: MSigDB 2026.2.Mm, Mammalian Phenotype Ontology

Members (25):
- Adgrl1 (adhesion G protein-coupled receptor L1)
- Ap3m2 (adaptor-related protein complex 3, mu 2 subunit)
- Cacna2d2 (calcium channel, voltage-dependent, alpha 2/delta subunit 2)
- Cdh2 (cadherin 2)
- Chrna4 (cholinergic receptor, nicotinic, alpha polypeptide 4)
- Clta (clathrin light chain A)
- Dlg4 (discs large MAGUK scaffold protein 4)
- Eef1a2 (eukaryotic translation elongation factor 1 alpha 2)
- Gdi1 (GDP dissociation inhibitor 1)
- Mapk8ip2 (mitogen-activated protein kinase 8 interacting protein 2)
- Nos1 (nitric oxide synthase 1, neuronal)
- Nos3 (nitric oxide synthase 3, endothelial cell)
- Nrxn1 (neurexin I)
- Prmt8 (protein arginine N-methyltransferase 8)
- Slc17a8 (solute carrier family 17 (sodium-dependent inorganic phosphate cotransporter), member 8)
- Slc32a1 (solute carrier family 32 (GABA vesicular transporter), member 1)
- Slc6a3 (solute carrier family 6 (neurotransmitter transporter, dopamine), member 3)
- Snap25 (synaptosomal-associated protein 25)
- Sstr1 (somatostatin receptor 1)
- Syt2 (synaptotagmin II)
- Tac2 (tachykinin 2)
- Tafa5 (TAFA chemokine like family member 5)
- Uchl1 (ubiquitin carboxy-terminal hydrolase L1)
- Unc13a (unc-13 homolog A)
- Vamp2 (vesicle-associated membrane protein 2)

Gene set: MP_DECREASED_NEUROTRANSMITTER_RELEASE
reduced production or release of endogenous signaling molecules normally secreted by neurons that alter the behavior of neurons or effector cells
Exact source: MP:0003990
